# lateral loop

Organism: Mus musculus
Source: Gene Ontology annotations
Aspect: cellular component
Evidence codes: IDA direct assay; ISO sequence orthology; ISS sequence or structural similarity

Non-compact myelin located adjacent to the nodes of Ranvier in a myelin segment. These non-compact regions include cytoplasm from the cell responsible for synthesizing the myelin. Lateral loops are found in the paranodal region adjacent to the nodes of Ranvier, while Schmidt-Lantermann clefts are analogous structures found within the compact myelin internode.

Genes annotated directly (7):
- Dlg1 (discs large MAGUK scaffold protein 1): located in, IDA PMID:20237282
- Cdh1 (cadherin 1): located in, IDA PMID:20237282
- Sirt2 (sirtuin 2): located in, ISS; ISO
- Pard3 (par-3 family cell polarity regulator): located in, IDA PMID:20237282
- Stx4a (syntaxin 4A (placental)): located in, IDA PMID:20237282
- Erbb2 (erb-b2 receptor tyrosine kinase 2): located in, ISO
- Pals1 (protein associated with LIN7 1, MAGUK family member): located in, IDA PMID:20237282

Identifier: GO:0043219
Parent terms: is a cellular anatomical structure; part of myelin sheath
